mRNA destabilization (GO:0061157)
Caenorhabditis elegans, WormEnrichr library GO Biological Process GeneRIF Predicted zscore

Set type: genes predicted for the term from their co-expression with genes already linked to it

Genes (200):
aat-3, acy-3, aex-3, ajm-1, apa-2, apl-1, atgp-1, attf-4, B0198.3, bam-2, blmp-1, bug-1, C02B10.3, C11E4.6, C14A11.2, C24A8.6, C35E7.4, C46C2.2, camt-1, cdh-1, cdh-9, ceh-20, cfi-1, clc-8, cst-2,
ctbp-1, ctn-1, D2005.6, daf-3, daf-5, ddr-1, ddr-2, deb-1, dep-1, dgk-1, dlg-1, dnbp-1, dpy-23, dyc-1, dys-1, eef-1A.2, egl-10, egl-15, egl-19, egl-2, egl-30, egl-44, egl-8, ephx-1, eps-8,
exc-7, F07H5.5, F10G8.8, F11D5.1, F14B8.5, F26F12.3, F32B5.7, F33G12.6, F43B10.1, F54C8.6, F54E4.3, fln-2, fmil-1, frm-3, frm-5.1, frm-7, ftt-2, gap-1, gbb-1, gfrl-1, gid-2, gldi-9, gogo-1, gpb-1, grdn-1,
hbl-1, hda-4, hif-1, hlb-1, hlh-30, inx-1, jac-1, jmjd-3.1, jph-1, K09F5.6, kin-2, kin-20, klc-2, kpc-1, lad-2, ldb-1, lev-10, lin-17, lin-59, lrch-1, madd-2, mak-2, mec-8, mig-10, mig-15,
mig-39, mig-6, miz-1, mrp-1, myrf-2, ncam-1, ncx-2, ncx-3, nhr-1, nhr-157, nhr-3, nhr-45, nlg-1, nlr-1, nrx-1, nsy-1, olrn-1, pes-4, plc-1, plx-2, ptl-1, ptp-1, ptp-3, R03H10.2, rga-9,
rgs-6, rhgf-1, rho-1, rig-1, rig-3, scd-1, sdn-1, sek-1, sem-4, set-19, shn-1, slo-1, slt-1, sma-9, spc-1, spv-1, sup-12, sup-26, sup-37, syd-1, syd-2, syg-1, syg-2, T01D3.3, T14B1.1,
T23F2.2, T28D6.4, tag-278, tax-6, tba-5, tln-1, tmc-1, tmem-184, tmem-24, toca-1, toe-4, tpa-1, ttx-1, ttyh-1, tub-2, twk-2, unc-1, unc-10, unc-103, unc-112, unc-13, unc-2, unc-36, unc-44, unc-51,
unc-53, unc-64, unc-7, unc-70, unc-73, unc-82, unc-83, unc-9, vab-15, vab-3, W03G11.4, W06H8.6, wdr-62, Y39G10AR.11, Y43F8C.3, Y54G2A.26, Y64G10A.7, Y97E10AR.1, Y97E10C.1, zag-1, ZC190.4, zfh-2, zfp-1, ZK287.1, zoo-1
